Gene set: BIOCARTA_RACCYCD_PATHWAY
Species: Homo sapiens
Database: MSigDB 2026.2.Hs, BioCarta pathways
Description: Influence of Ras and Rho proteins on G1 to S Transition. The cell cycle transition from G1 to S phase is a key regulatory point in the cell cycle. This transition is regulated by the checkpoint kinase cdk2 that activates the G1 to S transition when it is associated with cyclin E. Cdk2/Cyclin E causes the G1 to S transition through phosphorylation of the tumor suppressor Rb, releasing the transcription factor E2F-1. Other pathways acting through Rac, Ras and Rho also regulate the G1 to S transition. Ras regulates cyclin D1 expression to affect the G1 to S transition. Transforming forms of Ras or Raf induce cyclin D1 expression and cause early entry into S phase. Signaling from Ras to Raf to MEK to ERKs induces Cyclin D1 expression, allowing Cyclin D1 to complex with Cdk4 and Cdk6 and phosphorylate Rb. Rac-1 and PAK appear to induce Cyclin D1 expression and induce the G1 to S transition primarily through activation of NF-kB to activate the Cyclin D1 promoter. Rho activates cdk2 and also inhibits p21 and p27 to induce cyclin D1 and stimulate the G1 to S transition. Rho represses p21 expression to block p21 induction by Ras and to allow Ras induced progression from G1 to S. Cells that lack p21 do not require Rho for Ras to induce cell cycle progression from G1 to S phase. The cooperative action of Ras, Rac and Rho to induce Cyclin D1 expression is a key component of oncogenic transformation.

Members (26):
MAPK1 AKT1 PIK3R1 NFKBIA E2F1 NFKB1 MAPK3 CDK6 RHOA CDKN1A RAF1 RAC1 CDK2 CCNE1 RB1 CDKN1B PIK3CA IKBKG RELA CHUK CDK4 PAK1 CCND1 TFDP1 HRAS
IKBKB
